Organism: Homo sapiens
Source: Enrichr library Rummagene signatures
Set type: gene sets mined from supplementary tables of open-access papers
Resource: https://rummagene.com/

Labelled up (395):
PCYT1A, SYNE1, GALNT3, CD24, GRB10, RHOT1, CDC73, PRKCI, ARG1, KIDINS220, NUDT3, EXT1, SRSF11, PKM, HNRNPM, OSBPL11, TPR, LGALS8, WNK1, EXOC1, BTAF1, SP100, SEC62, P2RY14, ZEB1,
PIAS1, SH3GLB1, DOCK4, DSC2, HSD17B12, HNRNPD, IFI44, TMEM131, GALNT1, RBPJ, ST3GAL1, CEP350, N4BP2L2, GOLGA1, OPLAH, ZHX2, SLC43A3, TBL1X, LARP1, VPS54, SCAF11, IFI27, MEF2C, CPT1B, REC8,
PDGFC, AGTPBP1, VNN1, PTPN22, PIM1, C2CD5, ADAM10, ZNF516, ATP13A3, NPEPL1, KAT2B, NCOA2, GSAP, RIOK3, NAB1, RBM25, SH3BP2, PCMT1, USP34, NCKAP1L, ACSL3, MON2, IFI27L1, ZDHHC17, PKN2,
CAMKK2, AGFG1, FNDC3B, SPG11, RAPGEF6, F8, ZMYM2, RALGDS, MACF1, GSTO1, CYP1B1, KYAT3, APC, SIK3, RABGAP1, NAIP, DIAPH1, UBQLN2, SLPI, RNF111, CUL4A, ZNF638, ROCK1, TBL1Y, NBEAL2,
MCOLN1, STK26, MCTP1, AMY2A, TECPR2, LAIR2, SCAF4, CAB39, MTMR3, ATP9A, AKAP10, NBN, ANXA1, SLC16A3, C3AR1, ZNF654, SYCP2, ERGIC2, PLSCR1, SNX13, PCGF3, DMXL2, ZFYVE16, INPP4A, PFKFB2,
STK38, KDM3B, GDI1, FBXW2, KLF7, SMCHD1, ALCAM, JAK2, RAB3GAP2, NME8, PCNX1, PIK3CB, ARMCX3, ADSS2, FUT4, ITGA2B, CSAD, NRIP3, GCLM, TBL1XR1, IRAK4, BLTP3B, KDM7A, HPSE, SELPLG,
FES, NEK7, PRPF40A, ZNF292, ENO1, SLK, STX7, CHD9, KIF13A, FNDC3A, POR, STXBP2, DSE, ACAP2, STX3, CD177, ASAP1, UBXN4, HPGD, VPS9D1, CST7, CLDND1, KPNA1, AMPD3, ADCY7,
TBC1D2B, LDLR, NUP98, MYO18A, CLASP1, LRRFIP2, NKTR, MSL3, PIKFYVE, ZNF451, UPB1, CAST, S100PBP, AVL9, IVNS1ABP, YTHDC2, PYHIN1, GMFB, NIPBL, NPEPPS, CAPG, ANKRD12, PHF20L1, MINK1, SPAG9,
PARP4, KIAA0930, PNPLA6, ASXL2, ADGRE1, PHTF2, MBOAT2, IL6ST, USO1, FRMD4B, UPP1, PTK2B, PLXNC1, MNDA, TRAF3IP3, TRIM33, HK3, INPP1, GALNT2, PLAC8, EPS15, MKNK1, OSBPL1A, ERO1A, SKIL,
ASPH, TAOK3, CD44, ANKRD10, ATG7, SNX27, AMY1A, USP3, ITGAX, ATP6V1C1, OSBPL9, SENP6, PDIA6, LIMS1, SLC36A1, P4HA1, SCFD1, ADAM9, HP, ZEB2, VPS8, KTN1, CASP1, LUC7L3, IL18RAP,
CHST15, KMT5B, ATRX, PLCL2, UBE2E1, OMG, ITPR2, RESF1, IL15, CD84, SRPK1, DPYD, KLF4, IL18R1, SGSH, RALGAPA1, HSD17B4, BLTP1, ZFAND6, ZNF148, HK2, SFPQ, CCL2, PIGA, DGKD,
ATP2B4, RHBDF2, TNPO1, TDRD7, ATAD2B, GBE1, ITGA7, GYG1, MAPK14, MILR1, CCPG1, KAT6A, WSB1, ARHGAP12, ADCY3, LRRFIP1, TRIM34, CSGALNACT1, RNF146, LAIR1, PPWD1, HPR, LILRA5, AMY1B, KDM2A,
AMY1C, OSBPL8, UBR5, FBXO38, EIF4G3, IFI27L2, ZNF24, AK2, SNCA, ZBED5, PSPC1, PPP1R12A, IRAK3, ITSN2, BAZ1A, HSPBAP1, RUFY2, DNAAF11, CEP170, TLK1, TLR4, ARHGAP26, PPA2, POU2F1, ATP11B,
PHTF1, KRCC1, STK38L, STX6, FKBP5, DVL3, MAT2A, RYBP, CTTNBP2NL, CSNK1A1, BMP2K, ETV6, DEF6, SLC11A1, PRKCE, TMEM165, CDK5RAP2, ARMC8, WASHC4, MPHOSPH8, EXOSC4, HIVEP2, TNFSF14, MTMR1, NGLY1,
RASA1, KCTD12, KCNAB2, GALNT7, TANK, PHIP, TPP2, AMY2B, PGK1, MAP2K6, USP33, F5, MECP2, PUM2, MOSPD2, MED13L, GAPVD1, TRAPPC8, HES1, TOP2B, TUG1, KLHL2, COPB2, EML4, MEF2A,
IRAK1BP1, THBS1, GRINA, SLC9A8, USP15, ALOX5, OGA, MED26, TPK1, TMEM260, PSTPIP2, VPS35, RBMS1, CYBB, ARFGEF1, HELZ, ZFC3H1, SMPDL3A, MTRR, SWAP70

Gene set: PMC7251796-INI887411 Supplementary material2.xls-DEGs Of GSE54644-up-regulated Genes
Study: PMC7251796, GSE54644
